3-methylcrotonyl-CoA carboxylase 1 deficiency
Mus musculus, Alliance of Genome Resources disease annotations

A 3-Methylcrotonyl-CoA carboxylase deficiency that has material basis in homozygous or compound heterozygous mutation in the gene encoding the alpha subunit of 3-methylcrotonyl-CoA carboxylase on chromosome 3q27.

Identifier: DOID:0080579
Synonyms: 3 alpha methylcrotonylglycinuria 1; 3-Methylcrotonylglycinuria I; MCC1D; MCC1 deficiency; MCCD Type 1; methylcrotonoyl-CoA carboxylase 1 deficiency
Parent terms: is a 3-methylcrotonyl-CoA carboxylase deficiency
Evidence codes: IEA electronic annotation

Associated genes (1):
- Mccc1 (methylcrotonoyl-Coenzyme A carboxylase 1 (alpha)): implicated via orthology, IEA based on MCCC1 (Hsa)
